# calprotectin complex

Organism: Bos taurus
Source: Gene Ontology annotations
Aspect: cellular component
Evidence codes: IEA electronic annotation

A protein complex composed of S100A8 and S100A9 and capable of limiting Mn(2+) and Zn(2+) availability at sites of infection. Also binds Ca(2+). Expressed and released by neutrophils and epithelial cells, it exhibits broad-spectrum antimicrobial activity attributed to its metal-binding properties. Endogenous ligand of toll-like receptor 4 (TLR4) and of the receptor for advanced glycation end products (RAGE) initiating signal transduction through NF-kappa-B pathways.

Genes annotated directly (2):
- S100A9 (S100 calcium binding protein A9): part of, IEA
- S100A8 (S100 calcium binding protein A8): part of, IEA

Identifier: GO:1990660
Parent terms: is a protein-containing complex
